# GOBP_PROTEIN_LOCALIZATION_TO_CHROMOSOME

Organism: Mus musculus
Source: MSigDB 2026.2.Mm, GO biological process

protein localization to chromosome

Members (120):
- Acd (adrenocortical dysplasia)
- Ankrd66 (ankyrin repeat domain 66)
- Aplf (aprataxin and PNKP like factor)
- Asf1a (anti-silencing function 1A histone chaperone)
- Atm (ataxia telangiectasia mutated)
- Atr (ataxia telangiectasia and Rad3 related)
- Atrx (ATRX, chromatin remodeler)
- Aurkb (aurora kinase B)
- Brd2 (bromodomain containing 2)
- Brd3 (bromodomain containing 3)
- Brme1 (break repair meiotic recombinase recruitment factor 1)
- Bub1b (BUB1B, mitotic checkpoint serine/threonine kinase)
- Bub3 (BUB3 mitotic checkpoint protein)
- Carm1 (coactivator-associated arginine methyltransferase 1)
- Cbx5 (chromobox 5)
- Cdk1 (cyclin dependent kinase 1)
- Cdk2 (cyclin dependent kinase 2)
- Cdk9 (cyclin dependent kinase 9)
- Cenpa (centromere protein A)
- Cenpq (centromere protein Q)
- Champ1 (chromosome alignment maintaining phosphoprotein 1)
- Chmp7 (charged multivesicular body protein 7)
- Ctcf (CCCTC-binding factor)
- Cyren (cell cycle regulator of NHEJ)
- Daxx (Fas death domain-associated protein)
- Ep300 (E1A binding protein p300)
- Ercc6 (excision repair cross-complementing rodent repair deficiency, complementation group 6)
- Esco2 (establishment of sister chromatid cohesion N-acetyltransferase 2)
- Esr1 (estrogen receptor 1 (alpha))
- Ezh2 (enhancer of zeste 2 polycomb repressive complex 2 subunit)
- Fam47e (family with sequence similarity 47, member E)
- G2e3 (G2/M-phase specific E3 ubiquitin ligase)
- Gnl3 (guanine nucleotide binding protein nucleolar 3)
- Gnl3l (guanine nucleotide binding protein nucleolar 3 like)
- H2ac6 (H2A clustered histone 6)
- H2ax (H2A.X variant histone)
- H4c1 (H4 clustered histone 1)
- Haspin (histone H3 associated protein kinase)
- Hltf (helicase-like transcription factor)
- Hpf1 (histone PARylation factor 1)
- Htatsf1 (HIV TAT specific factor 1)
- Iffo1 (intermediate filament family orphan 1)
- Ik (IK cytokine)
- Ints6 (integrator complex subunit 6)
- Ints8 (integrator complex subunit 8)
- Jak2 (Janus kinase 2)
- Jarid2 (jumonji and AT-rich interaction domain containing 2)
- Kat5 (K(lysine) acetyltransferase 5)
- Kmt5a (lysine methyltransferase 5A)
- Knl1 (kinetochore scaffold 1)
- Kntc1 (kinetochore associated 1)
- Lef1 (lymphoid enhancer binding factor 1)
- Lemd2 (LEM domain containing 2)
- Macroh2a1 (macroH2A.1 histone)
- Mapk8 (mitogen-activated protein kinase 8)
- Mcm8 (minichromosome maintenance 8 homologous recombination repair factor)
- Mcm9 (minichromosome maintenance 9 homologous recombination repair factor)
- Mdc1 (mediator of DNA damage checkpoint 1)
- Mis18a (MIS18 kinetochore protein A)
- Mms22l (MMS22-like, DNA repair protein)
- Mrnip (MRN complex interacting protein)
- Mtbp (MDM2 binding protein)
- Nbn (nibrin)
- Parp1 (poly (ADP-ribose) polymerase family, member 1)
- Parp2 (poly (ADP-ribose) polymerase family, member 2)
- Parp3 (poly (ADP-ribose) polymerase family, member 3)
- Pias4 (protein inhibitor of activated STAT 4)
- Pinx1 (PIN2/TERF1 interacting, telomerase inhibitor 1)
- Plk1 (polo like kinase 1)
- Pml (promyelocytic leukemia)
- Potefam3a (POTE ankyrin domain family member 3A)
- Pphln1 (periphilin 1)
- Prdm16 (PR domain containing 16)
- Prkaca (protein kinase, cAMP dependent, catalytic, alpha)
- Prkdc (protein kinase, DNA activated, catalytic polypeptide)
- Rad17 (RAD17 checkpoint clamp loader component)
- Rad21 (RAD21 cohesin complex component)
- Rb1 (RB transcriptional corepressor 1)
- Rcc2 (regulator of chromosome condensation 2)
- Rhno1 (RAD9-HUS1-RAD1 interacting nuclear orphan 1)
- Rnf4 (ring finger protein 4)
- Rnf8 (ring finger protein 8)
- Rpa1 (replication protein A1)
- Rpa2 (replication protein A2)
- Setd2 (SET domain containing 2)
- Sirt6 (sirtuin 6)
- Skp2 (S-phase kinase-associated protein 2)
- Slf1 (SMC5-SMC6 complex localization factor 1)
- Slf2 (SMC5-SMC6 complex localization factor 2)
- Smc5 (structural maintenance of chromosomes 5)
- Snhg15 (small nucleolar RNA host gene 15)
- Spdl1 (spindle apparatus coiled-coil protein 1)
- Spi1 (Spi-1 proto-oncogene)
- Spin1 (spindlin 1)
- Spo11 (SPO11 initiator of meiotic double stranded breaks)
- Stag3 (STAG3 cohesin complex component)
- Tasor (transcription activation suppressor)
- Terf2 (telomeric repeat binding factor 2)
- Terf2ip (telomeric repeat binding factor 2, interacting protein)
- Tex15 (testis expressed gene 15 meiosis and synapsis associated)
- Tinf2 (Terf1 (TRF1)-interacting nuclear factor 2)
- Tnks (tankyrase, TRF1-interacting ankyrin-related ADP-ribose polymerase)
- Tnks2 (tankyrase, TRF1-interacting ankyrin-related ADP-ribose polymerase 2)
- Tnrc18 (trinucleotide repeat containing 18)
- Tonsl (tonsoku-like, DNA repair protein)
- Topbp1 (topoisomerase (DNA) II binding protein 1)
- Tpp1 (tripeptidyl peptidase I)
- Trappc12 (trafficking protein particle complex 12)
- Trp53bp1 (transformation related protein 53 binding protein 1)
- Ttk (Ttk protein kinase)
- Uhrf1 (ubiquitin-like, containing PHD and RING finger domains, 1)
- Vcp (valosin containing protein)
- Vcpip1 (valosin containing protein (p97)/p47 complex interacting protein 1)
- Vrk1 (vaccinia related kinase 1)
- Wapl (WAPL cohesin release factor)
- Xrcc4 (X-ray repair complementing 4)
- Xrcc5 (X-ray repair complementing 5)
- Zmynd8 (zinc finger, MYND-type containing 8)
- Zw10 (zw10 kinetochore protein)
- Zwilch (zwilch kinetochore protein)

Exact source: GO:0034502
